# Galloylpaeoniflorin

Organism: Homo sapiens
Source: Probes & Drugs

Targets (4):
- PPO4: biochemical pActivity 6.77
- PPO3: biochemical pActivity 6.77
- PPO1: biochemical pActivity 6.77
- PPO2: biochemical pActivity 6.77
